Organism: Homo sapiens
Source: Enrichr library MAGMA Drugs and Diseases
Set type: genes mapped to variants associated with a trait
Resource: https://github.com/nybell/drugsets/tree/main/DATA/GENESETS

Genes (9):
- AGT (angiotensinogen)
- AR (androgen receptor)
- CYP1A2 (cytochrome P450 family 1 subfamily A member 2)
- CYP2C19 (cytochrome P450 family 2 subfamily C member 19)
- CYP2C9 (cytochrome P450 family 2 subfamily C member 9)
- CYP2D6 (cytochrome P450 family 2 subfamily D member 6 (gene/pseudogene))
- ESR1 (estrogen receptor 1)
- GGT1 (gamma-glutamyltransferase 1)
- TSHB (thyroid stimulating hormone subunit beta)

Gene list: Mestranol
